Organism: Homo sapiens
Source: Enrichr library Rare Diseases GeneRIF ARCHS4 Predictions
Set type: genes associated with a disease
Resource: https://www.ncbi.nlm.nih.gov/gene/about-generif

Genes (200):
TFR2, CFB, NR1I2, APOC1, PROC, APOF, HGFAC, AKR1C4, GLYCTK, HPR, APOC2, C1R, SEC16B, GJB1, C3, ADH1A, A2M, PGLYRP2, ADH1B, ALB, ABCG8, PON1, SDS, KNG1, UGT1A3,
SLCO1B1, SEMA4G, C3P1, F7, HPN, APOA2, SERPING1, H6PD, GYS2, F12, MTND4P20, BHMT2, ACSM2B, RGN, OTC, ANG, SERPINA11, PLGLB2, CYP4A11, F13B, F2, ACSM2A, MST1, CFI, SLC22A1,
HAO2, CYP8B1, ADH6, SMLR1, MASP2, CYP2A6, ABCB4, SERPINF1, RBP5, ITIH4, C1S, FGL1, C8B, ADH1C, UGT2B7, APOC3, SLC25A47, ADH4, ORM1, AMDHD1, CFHR5, CFHR4, SLC22A7, POR, AFM,
C6, SERPINA5, TMPRSS6, MLXIPL, SERPINA7, HPX, C4A, FMO5, RP5-966M1.6, RRBP1, UGT2B4, TF, HAO1, SLC38A3, GNMT, GCKR, HP, LPA, HRG, APOH, FGA, SERPINF2, C5, ENTPD5, ITIH2,
SERPINA1, ASGR2, EHHADH, ARG1, DPYS, A1CF, ACOT12, C1RL, UGT2B10, SLC28A1, ECHDC2, TAT, RP4-608O15.3, ABCC6, ASGR1, C2orf72, C2, G6PC1, APOM, APOA5, FTCD, PAH, APCS, AHSG, TDO2,
HPD, SELENOP, UROC1, UGT2B27P, ORM2, CYP2D6, F11, MST1P2, HGD, AGXT2, FMO3, SERPINC1, ITIH1, SAA4, AMBP, ACSM5, CP, CFHR2, C4BPA, CYP4A22, CFH, NR1H4, MAT1A, C4B, PRODH2,
ITIH3, CPB2, APOB, F9, SARDH, MBL2, HSD17B6, CYP2C9, ABCG5, HYAL1, CYP2C18, FGG, CYP4F2, GBP7, CFHR3, C9, AGT, CYP2C8, C8A, PLG, A1BG, ACOX2, INHBC, CRYAA, SLC13A5,
SERPINA3, SERPINA4, SLC2A2, SERPIND1, BAAT, FGB, BHMT, HABP2, OAF, CYP2J2, ALDH4A1, EPHX1, MAOB, HNF4A, CYP2E1, ANGPTL3, ABCB11, C4B_2, CFHR1, AGXT, PIPOX, APOC4-APOC2, VTN, AOX1, UGT1A4

Set: Gastroschisis
